negative regulation of protein ubiquitination (GO:0031397)
Drosophila melanogaster, FlyEnrichr library GO Biological Process GeneRIF

Set type: genes linked to the term through PubMed papers that mention both

Genes (18):
- ci (cubitus interruptus)
- CkIIalpha (casein kinase IIalpha)
- CkIIbeta (Casein kinase II beta subunit)
- Clk (Clock)
- dap (dacapo)
- dx (deltex)
- fz (frizzled)
- hh (hedgehog)
- hpo (hippo)
- Hrs (Hepatocyte growth factor regulated tyrosine kinase substrate)
- htt (huntingtin)
- N (Notch)
- shrb (shrub)
- Skp2 (S-phase kinase-associated protein 2)
- slmb (supernumerary limbs)
- smo (smoothened)
- Smurf (SMAD specific E3 ubiquitin protein ligase)
- Tak1 (TGF-beta activated kinase 1)
